Organism: Mus musculus
Source: miEAA, miRTarBase mature

microRNAs (4):
- mmu-miR-136-5p
- mmu-miR-466f-3p
- mmu-miR-467f
- mmu-miR-669m-3p

microRNA set: Pdf
